Gyrate Atrophy
Homo sapiens, DisGeNET, all sources

UMLS: C0018425
Class: Disease or Syndrome

Score 0.3 or more (1):
- OAT (ornithine aminotransferase)

Score below 0.1, mostly text-mined (7):
- ARG2 (arginase 2)
- PLXNA2 (plexin A2)
- PRKAA1 (protein kinase AMP-activated catalytic subunit alpha 1)
- PRKAA2 (protein kinase AMP-activated catalytic subunit alpha 2)
- PRKAB1 (protein kinase AMP-activated non-catalytic subunit beta 1)
- RNASE1 (ribonuclease A family member 1, pancreatic)
- ST8SIA4 (ST8 alpha-N-acetyl-neuraminide alpha-2,8-sialyltransferase 4)
